Organism: Homo sapiens
Source: Harmonizome dataset NURSA Protein Complexes
Set type: protein complex
Association: protein-protein complex associations by identification of protein in complex recovered using IP-MS
Measurement: protein complex by immuno-precipitation followed by mass spectrometry

Genes (91):
- GSE1 (Gse1 coiled-coil protein)
- HMGXB4 (HMG-box containing 4)
- MBD2 (methyl-CpG binding domain protein 2)
- GTF2I (general transcription factor IIi)
- DDX5 (DEAD-box helicase 5)
- HMG20B (high mobility group 20B)
- PCBP1 (poly(rC) binding protein 1)
- TUBB4B (tubulin beta 4B class IVb)
- HSPA6 (heat shock protein family A (Hsp70) member 6)
- DAB2IP (DAB2 interacting protein)
- RPL7 (ribosomal protein L7)
- LIN54 (lin-54 DREAM MuvB core complex component)
- MAP1B (microtubule associated protein 1B)
- TGFB1I1 (transforming growth factor beta 1 induced transcript 1)
- NPM1 (nucleophosmin 1)
- PHF21A (PHD finger protein 21A)
- TUBB6 (tubulin beta 6 class V)
- ENPP2 (ectonucleotide pyrophosphatase/phosphodiesterase 2)
- RNF40 (ring finger protein 40)
- NUP153 (nucleoporin 153)
- HSPA1L (heat shock protein family A (Hsp70) member 1 like)
- EIF4A2 (eukaryotic translation initiation factor 4A2)
- NRG1 (neuregulin 1)
- EEF1A2 (eukaryotic translation elongation factor 1 alpha 2)
- FLNA (filamin A)
- PRR11 (proline rich 11)
- MTA2 (metastasis associated 1 family member 2)
- TUBB (tubulin beta class I)
- MBD3 (methyl-CpG binding domain protein 3)
- HNRNPU (heterogeneous nuclear ribonucleoprotein U)
- KDM1A (lysine demethylase 1A)
- HSPA2 (heat shock protein family A (Hsp70) member 2)
- CHD4 (chromodomain helicase DNA binding protein 4)
- MATR3 (matrin 3)
- RPL3 (ribosomal protein L3)
- UBQLN1 (ubiquilin 1)
- SF3B1 (splicing factor 3b subunit 1)
- HSPB1 (heat shock protein family B (small) member 1)
- EEF1B2 (eukaryotic translation elongation factor 1 beta 2)
- TRIM25 (tripartite motif containing 25)
- MTA3 (metastasis associated 1 family member 3)
- GARS1 (glycyl-tRNA synthetase 1)
- TUBA3E (tubulin alpha 3e)
- VARS1 (valyl-tRNA synthetase 1)
- EEF1A1 (eukaryotic translation elongation factor 1 alpha 1)
- HDAC2 (histone deacetylase 2)
- HDAC1 (histone deacetylase 1)
- WAC (WW domain containing adaptor with coiled-coil)
- EIF4A3 (eukaryotic translation initiation factor 4A3)
- KLRG1 (killer cell lectin like receptor G1)
- HSPA8 (heat shock protein family A (Hsp70) member 8)
- MTA1 (metastasis associated 1)
- NUMA1 (nuclear mitotic apparatus protein 1)
- GCC1 (GRIP and coiled-coil domain containing 1)
- ADH7 (alcohol dehydrogenase 7 (class IV), mu or sigma polypeptide)
- MDC1 (mediator of DNA damage checkpoint 1)
- RNF20 (ring finger protein 20)
- TCOF1 (treacle ribosome biogenesis factor 1)
- LANCL2 (LanC like glutathione S-transferase 2)
- TUBA1C (tubulin alpha 1c)
- SEPTIN2 (septin 2)
- HSP90AB1 (heat shock protein 90 alpha family class B member 1)
- HSPD1 (heat shock protein family D (Hsp60) member 1)
- TOP2A (DNA topoisomerase II alpha)
- RAD51 (RAD51 recombinase)
- HSP90AA1 (heat shock protein 90 alpha family class A member 1)
- TUBB2A (tubulin beta 2A class IIa)
- GCN1 (GCN1 activator of EIF2AK4)
- GPR22 (G protein-coupled receptor 22)
- RBBP4 (RB binding protein 4, chromatin remodeling factor)
- MYH9 (myosin heavy chain 9)
- DDX39A (DExD-box helicase 39A)
- RBBP7 (RB binding protein 7, chromatin remodeling factor)
- GATAD2A (GATA zinc finger domain containing 2A)
- HSPA1B (heat shock protein family A (Hsp70) member 1B)
- LMNA (lamin A/C)
- CTTN (cortactin)
- RASIP1 (Ras interacting protein 1)
- HSPA5 (heat shock protein family A (Hsp70) member 5)
- RRP12 (ribosomal RNA processing 12 homolog)
- NUCLEOLIN (nucleolin multifunctional protein)
- KLC3 (kinesin light chain 3)
- SH3GL1 (SH3 domain containing GRB2 like 1, endophilin A2)
- RPLP0 (ribosomal protein lateral stalk subunit P0)
- RCOR1 (REST corepressor 1)
- ACTG2 (actin gamma 2, smooth muscle)
- HSPA1A (heat shock protein family A (Hsp70) member 1A)
- EEF1G (eukaryotic translation elongation factor 1 gamma)
- JMJD1C (jumonji domain containing 1C)
- GATAD2B (GATA zinc finger domain containing 2B)
- EEF1D (eukaryotic translation elongation factor 1 delta)

Gene set: BL5212 (DOCK10)
